Kinase: ZAP70 (zeta chain of T cell receptor associated protein kinase 70)
Species: Homo sapiens
Database: KEA3, mentha library
Content: binding partners from mentha

Interacting proteins (54):
TUBA1B HSP90AA1 SHB VAV1 ACP1 USP12 ABL1 MET PAG1 TUBA1A SIT1 CRK CSK SLA LCP2 CD4 CBLB CBLC PEAR1 LAT TUBB ERBB3 KIT SH3BP2 APP
LCK PLCG1 PTPN6 PIK3R1 CD5 THEMIS SHC1 RNF41 EGFR HSPA4 ASB3 CBL CD3E FCRL3 GRB2 TYROBP NR0B2 GAB2 NDUFB8 ZAP70 RASA1 CD38 SLA2 USP2 DBNL
FYN ANAPC11 PTPN22 CD247
